# cellular detoxification of fluoride

Organism: Pseudomonas aeruginosa PAO1
Source: Gene Ontology annotations
Aspect: biological process
Evidence codes: IBA biological aspect of ancestor; IEA electronic annotation

Any process carried out at the cellular level that reduces or removes the toxicity of a fluoride. These may include chemical modification or transport of fluoride away from sensitive areas and to compartments or complexes whose purpose is sequestration of the toxic substance.

Genes annotated directly (1):
- PA4383 (camphor resistance protein CrcB): involved in, IBA; IEA

Identifier: GO:0140114
Parent terms: is a detoxification of inorganic compound; is a cellular detoxification; part of cellular response to fluoride
